Organism: Mus musculus
Source: Mouse Genome Informatics, Mammalian Phenotype annotations of single-gene genotypes

Genes whose perturbation gives this phenotype (4):
- Adcy3 (adenylate cyclase 3): Adcy3<tm1Drs>/Adcy3<tm1Drs> PMID:15705663
- Hadh (hydroxyacyl-Coenzyme A dehydrogenase): Hadh<em1Jgao>/Hadh<em1Jgao> PMID:36398584
- Lcn8 (lipocalin 8): Lcn8<em1Jgao>/Lcn8<em1Jgao> PMID:33631677
- Tas1r1 (taste receptor, type 1, member 1): Tas1r1<tm1Uboe>/Tas1r1<tm1Uboe> PMID:22427794

Phenotype: premature acrosome reaction
spontaneous initiation of the cellular exocytosis that allows sperm to penetrate the zona pellucida of ovulated eggs, occurring prior to encountering conditions that induce sperm capacitation
Identifier: MP:0013288
Parent terms: is a abnormal acrosome reaction
